Transcription factor: CHD4 (chromodomain helicase DNA binding protein 4)
Species: Homo sapiens
Database: TFLink, small-scale evidence

Targets (2):
- CD79A (CD79a molecule): inferred by curator [TRRUST]; PMID 23071088, 29087512
- RNF8 (ring finger protein 8): chromatin immunoprecipitation assay, inferred by curator [GTRD, TRRUST]; PMID 22531782, 29087512, 27924024
